# BMP signaling pathway

Organism: Macaca mulatta
Source: Gene Ontology annotations
Aspect: biological process
Evidence codes: IBA biological aspect of ancestor; IEA electronic annotation

The series of molecular signals initiated by the binding of a member of the BMP (bone morphogenetic protein) family to a receptor on the surface of a target cell, and ending with the regulation of a downstream cellular process, e.g. transcription.

Genes annotated directly: involved in, IEA (21):
ACVR2A ACVR2B ATF2 BMPER CHRD DDX5 DLX3 DLX5 HFE HIVEP1 MAPK3 MEGF8 NFIA NOG PDCD4 SLC39A5 SMURF1 TGFBR3 TMEM119 USP15 USP9X

Genes annotated directly: involved in, IBA; IEA (21):
SMAD1, GDF6, SMAD4, BMP5, BMPR2, GDF7, TMEM100, BMP10, SMAD6, SMAD5, BMPR1A, GDF5, LOC699676, HJV, GDF2, LOC697008, BMP2, SACK1G, BMP4, ACVR1, ACVRL1

Genes annotated directly: involved in, IEA; IBA (4):
- BMP6 (bone morphogenetic protein 6)
- BMP7 (bone morphogenetic protein 7)
- BMPR1B (bone morphogenetic protein receptor type 1B)
- SMAD9 (SMAD family member 9)

Genes annotated directly: involved in, IBA (10):
- SCUBE3 (signal peptide, CUB domain and EGF like domain containing 3)
- GDF3 (growth differentiation factor 3)
- SCUBE2 (signal peptide, CUB domain and EGF like domain containing 2)
- GDF1 (growth differentiation factor 1)
- SCUBE1 (signal peptide, CUB domain and EGF like domain containing 1)
- RGMA (repulsive guidance molecule BMP co-receptor a)
- AMHR2 (anti-Mullerian hormone receptor type 2)
- LOC718677 (bone morphogenetic protein 8B)
- BMP8B (bone morphogenetic protein 8b)
- RGMB (repulsive guidance molecule BMP co-receptor b)

Identifier: GO:0030509
Synonyms: BMP signalling pathway; bone morphogenetic protein signaling pathway; bone morphogenetic protein signalling pathway
Parent terms: is a transforming growth factor beta receptor superfamily signaling pathway; part of cellular response to BMP stimulus
